Gene set: positive regulation of blood coagulation
Species: Homo sapiens
Database: Harmonizome dataset GO Biological Process Annotations
Description: Any process that activates or increases the frequency, rate or extent of blood coagulation. (Gene Ontology, GO_0030194)
Link: http://amigo.geneontology.org/amigo/term/GO:0030194
Set type: biological process
Association: gene-biological process associations from curated gene annotations
Measurement: association by literature curation

Genes (25):
ANO6 APOH CD36 CPB2 DMTN ENPP4 F12 F2 F2R F3 F7 HPSE HRG NFE2L2 PDPN PLEK PLG PTPRJ SELP SERPINE1 SERPINF2 THBD THBS1 TLR4 USF1
